Organism: Caenorhabditis elegans
Source: Alliance of Genome Resources curated wild-type expression

Genes expressed here (5):
- lin-12 (lin-12/Notch intracellular domain): (Nematoda Life Stage, expression assay) PMID:35966394
- cdc-42 (Cell division control protein 42 homolog): (Nematoda Life Stage, in situ reporter) PMID:26765257
- lnkn-1 (Protein linkin): (L4 larva Ce, in situ reporter) PMID:25437307; (adult Ce, in situ reporter) PMID:25437307; 1 more
- unc-62 (Homeobox protein unc-62): (Nematoda Life Stage, in situ reporter) PMID:23586691
- sdz-12 (Zinc finger protein sdz-12): (Nematoda Life Stage, in situ reporter) PMID:20026024

Structure: dorsal uterine precursor
Dorsal Uterine precursor cell.
Identifier: WBbt:0006781
Parent terms: is a hermaphrodite-specific anatomical entity; is a blast cell
